central nervous system neuron differentiation
Rattus norvegicus, Gene Ontology annotations

The process in which a relatively unspecialized cell acquires specialized features of a neuron whose cell body resides in the central nervous system.

Identifier: GO:0021953
Parent terms: is a neuron differentiation; part of central nervous system development
Child terms with annotated genes: ventral spinal cord interneuron differentiation (11); spinal cord motor neuron differentiation (45); spinal cord association neuron differentiation (14); commissural neuron differentiation in spinal cord (1); cerebellar Purkinje cell differentiation (19); cerebellar granule cell differentiation (13); pyramidal neuron differentiation (20); forebrain neuron differentiation (79); olfactory bulb interneuron differentiation (21); central nervous system neuron development (111); amacrine cell differentiation (6); retrotrapezoid nucleus neuron differentiation (1); midbrain dopaminergic neuron differentiation (11)
Aspect: biological process
Evidence codes: IBA biological aspect of ancestor; IEA electronic annotation; IEP expression pattern; ISO sequence orthology; ISS sequence or structural similarity

Genes annotated directly (10):
- Brinp1 (BMP/retinoic acid inducible neural specific 1): involved in, IBA
- Brinp2 (BMP/retinoic acid inducible neural specific 2): involved in, IBA; IEA; ISO
- Brinp3 (BMP/retinoic acid inducible neural specific 3): involved in, ISS; IBA; IEA; ISO
- Lmx1a (LIM homeobox transcription factor 1 alpha): acts upstream of or within, ISO | involved in, IEA
- Lmx1b (LIM homeobox transcription factor 1 beta): involved in, IEA
- Mdga1 (MAM domain containing glycosylphosphatidylinositol anchor 1): involved in, IEA
- Mdga2 (MAM domain containing glycosylphosphatidylinositol anchor 2): involved in, IEA
- Met (MET proto-oncogene, receptor tyrosine kinase): involved in, IEP PMID:18262389
- Nr4a2 (nuclear receptor subfamily 4, group A, member 2): acts upstream of or within, ISO | involved in, IBA
- Spock1 (sparc/osteonectin, cwcv and kazal like domains proteoglycan 1): involved in, ISO

Genes annotated directly: acts upstream of or within, ISO (9):
Bcl11b, Cacna1a, Hoxa1, Mnx1, Nkx6-1, Pou4f1, Smo, Sox5, Tulp3

Further genes annotated to more specific terms (246):
Zswim6, Kndc1, Gata2, Gba1, Shank3, Sox2, Lhx4, Tox, Gnaq, Arhgap35, Tuba1a, Rorb, Ikzf1, Ighmbp2, Ephb2, Plxna1, Taok1, Gdf7, Olig2, B4galt6, Lonrf2, Gba2, Gigyf2, Slc4a10, Csf1r,
Slc25a46, Dync2h1, Nfix, Hprt1, Ccdc134, Kcnq2, Adat3, Ttc36, Mir9-3, Nkx2-1, Ttll1, Scyl2, Arhgap36, Kifbp, Atf5, Pafah1b1, Atg7, Psen1, Sox1, Lhx6, Unc5d, Sema3a, Ndel1, Gli3, Ift172,
Mir19b1, Plxna3, Wnt2, Cdh11, Shh, Foxg1, Ldb1, Gbx2, Fezf2, Tal1, Bhlhe22, Slit2, Drd2, Ptf1a, Mir92a2, Nfib, Szt2, C11h21orf91, Fbxo45, Ctnnb1, Dll4, Wnt4, Arx, Rora, Chrnb2,
Spast, Sema3e, Lbx1, Lep, Wnt9b, Lmo4, Neurog2, Dlx2, Btg2, Dclk2, Pax3, Mir20a, Ephb3, Wnt3a, Nr2e1, Mir92a1, Mycbp2, Top2a, Nrp1, Dclk1, Fgf2, Agbl4, Ubb, Gsx1, Tfap2c,
Cdk5, Zmiz1, Cbln1, Npy, Tbx20, Tfap2a, Tsku, Ascl1, Gabrb1, Pou3f4, Inhba, L1cam, Fgfr1, Phox2a, Hoxd10, Mtpn, Wnt7a, Ephb1, Abt1, Tctn1, Samd4b, Ptk2, Mir18a, Lhx1, Elavl4,
Fgfr2, Wnt5a, Faim2, Gli2, Epha4, Robo2, Scyl3, B4galt5, Isl2, Zeb2, Fgf8, Pals1, Bmp2, Crkl, Ndnf, Sall3, Phox2b, Id4, Ulk4, Gdpd5, Psap, Dlx1, Otp, Caps2, Olig3,
Dcc, Dcx, Wnt3, Mir200b, Agtpbp1, Nrp2, Cend1, Dicer1, Lypd6, Plxna4, Sall1, Ptch1, Uncx, Neurod1, Dbx1, Herc1, Atp2b2, Chd5, Akt1, Asz1, Celf1, Mir200a, Disc1, Foxp2, Mir200c,
Arhgef28, Pax6, Lingo1, Mir19a, Emx1, Grid2, Bloc1s2, Drd1, Scn1b, Nkx2-2, Ulk1, Robo1, Zfp335, Sin3a, Isl1, Crk, Lhx3, Mir9-1, Nrxn1, Nfe2l1, Prox1, Mir9-2, Rac1, Ogdh, Nin,
Phlda1, Wnt1, Mir17, Map2, Erbb4, Nanos1, Nhlh2, Csnk1d, Gsx2, Gbx1, Adarb1, Skor2, Scyl1, Sptbn4, Foxn4, Cln8, Lhx8, Mir19b2, Mir106a, Pex5, Nova2, Atxn2, Lhx5, Eomes, Tbr1,
Hoxc10, Uqcrq, Prdm8, Atp7a, Ophn1, Ryk, Neurod4, Rac3, Ntrk2, Pten, Pax7, Dlx5, Kiaa0319, Draxin, Prkca, Rapgef2, Spg11, Ttc21b, Cntn2, Dmrt3, Wdr47
